MicroRNA MIR27 family (MIR27)
Homo sapiens, HGNC gene groups

References: PMID:30145283.

Identifier: HGNC group 1740
Parent terms: subgroup of MicroRNAs (MIR)

Members (2):
- MIR27B (microRNA 27b)
- MIR27A (microRNA 27a)
